# paracrine signaling (GO:0038001)

Organism: Mus musculus
Source: miEAA, GO Annotations indirect mature

microRNAs (19):
- mmu-miR-150-5p
- mmu-miR-30a-5p
- mmu-miR-692
- mmu-miR-344f-5p
- mmu-miR-384-5p
- mmu-miR-30d-5p
- mmu-miR-802-5p
- mmu-miR-129-5p
- mmu-miR-31-5p
- mmu-miR-669b-5p
- mmu-miR-30e-5p
- mmu-miR-30b-5p
- mmu-miR-223-3p
- mmu-miR-30c-5p
- mmu-miR-702-3p
- mmu-miR-15a-5p
- mmu-miR-5101
- mmu-miR-16-5p
- mmu-miR-26a-5p
